Organism: Xenopus laevis
Source: Gene Ontology annotations
Aspect: biological process
Evidence codes: IEA electronic annotation; ISS sequence or structural similarity

Genes annotated directly (5):
- dll1.L (delta-like 1 L homeolog): acts upstream of or within, IEA
- dll1.S (delta-like 1 S homeolog): acts upstream of or within, IEA
- lfng.S (LFNG O-fucosylpeptide 3-beta-N-acetylglucosaminyltransferase S homeolog): acts upstream of or within, ISS
- rfng.L (RFNG O-fucosylpeptide 3-beta-N-acetylglucosaminyltransferase L homeolog): acts upstream of or within, ISS
- srebf2.L (sterol regulatory element binding transcription factor 2 L homeolog): acts upstream of or within, ISS

Further genes annotated to more specific terms (3):
rita1.L dlk2.L dlk2.S

GO term: regulation of Notch signaling pathway
Any process that modulates the frequency, rate or extent of the Notch signaling pathway.
Identifier: GO:0008593
Synonyms: regulation of N signaling pathway; regulation of N signalling pathway; regulation of Notch signalling pathway
Parent terms: is a regulation of signal transduction
Regulates: regulates Notch signaling pathway
Child terms with annotated genes: negative regulation of Notch signaling pathway (3)
